# CAT tailing

Organism: Drosophila melanogaster
Source: Gene Ontology annotations
Aspect: biological process
Evidence codes: ISS sequence or structural similarity

The C-terminal elongation of 60S-anchored stalled nascent polypeptide chains with untemplated alanine and threonine tails (CAT tails). CAT tails participate in the recognition of stalled nascent chains by the ribosome quality control system.

Genes annotated directly (1):
- Clbn (Caliban): involved in, ISS

Identifier: GO:0140708
Parent terms: is a cytoplasmic translational elongation; part of rescue of stalled cytosolic ribosome; part of ribosome-associated ubiquitin-dependent protein catabolic process
